# PMC7958140-13073 2021 859 MOESM16 ESM.xlsx-Two fold-Down Two Fold At 24 Hours

Organism: Homo sapiens
Source: Enrichr library Rummagene signatures
Set type: gene sets mined from supplementary tables of open-access papers
Resource: https://rummagene.com/

Labelled down (11):
- CCDC97 (coiled-coil domain containing 97)
- CEMIP (cell migration inducing hyaluronidase 1)
- INMT (indolethylamine N-methyltransferase)
- IRAK1 (interleukin 1 receptor associated kinase 1)
- NKAP (NFKB activating protein)
- PLAT (plasminogen activator, tissue type)
- RBM4B (RNA binding motif protein 4B)
- TADA1 (transcriptional adaptor 1)
- TIA1 (TIA1 cytotoxic granule associated RNA binding protein)
- TNFRSF11B (TNF receptor superfamily member 11b)
- VCAM1 (vascular cell adhesion molecule 1)

Study: PMC7958140
